Organism: Mus musculus
Source: Mouse Genome Informatics, Mammalian Phenotype annotations of single-gene genotypes

Genes whose perturbation gives this phenotype (43):
- Fnip1 (folliculin interacting protein 1): Fnip1<em1(IMPC)Ccpcz>/Fnip1<em1(IMPC)Ccpcz>
- Dicer1 (dicer 1, ribonuclease type III): Dicer1<tm1b(EUCOMM)Wtsi>/Dicer1<+>
- Chd1 (chromodomain helicase DNA binding protein 1): Chd1<tm1b(KOMP)Wtsi>/Chd1<+>
- Ints12 (integrator complex subunit 12): Ints12<tm1b(EUCOMM)Wtsi>/Ints12<+>
- Xbp1 (X-box binding protein 1): Xbp1<tm1b(EUCOMM)Wtsi>/Xbp1<+>
- Phb1 (prohibitin 1): Phb1<em1(IMPC)H>/Phb1<+>
- Synj1 (synaptojanin 1): Synj1<tm1b(EUCOMM)Wtsi>/Synj1<+>
- Mgat4b (mannoside acetylglucosaminyltransferase 4, isoenzyme B): Mgat4b<tm1.1Jxm>/Mgat4b<tm1.1Jxm> PMID:20015870
- Glra2 (glycine receptor, alpha 2 subunit): Glra2<tm1b(KOMP)Wtsi>/Y
- Dennd5b (DENN domain containing 5B): Dennd5b<em1(IMPC)Tcp>/Dennd5b<em1(IMPC)Tcp>
- Fam53b (family with sequence similarity 53, member B): Fam53b<tm1b(EUCOMM)Hmgu>/Fam53b<tm1b(EUCOMM)Hmgu>
- Gatm (glycine amidinotransferase (L-arginine:glycine amidinotransferase)): Gatm<tm1b(KOMP)Wtsi>/Gatm<tm1b(KOMP)Wtsi>
- Oplah (5-oxoprolinase (ATP-hydrolysing)): Oplah<tm1b(KOMP)Wtsi>/Oplah<tm1b(KOMP)Wtsi>
- Pkn1 (protein kinase N1): Pkn1<tm1b(KOMP)Wtsi>/Pkn1<tm1b(KOMP)Wtsi>
- Mgat1 (mannoside acetylglucosaminyltransferase 1): Mgat1<tm1b(EUCOMM)Hmgu>/Mgat1<+>
- Chsy1 (chondroitin sulfate synthase 1): Chsy1<tm1Lex>/Chsy1<tm1Lex>
- Sdc2 (syndecan 2): Sdc2<tm1b(KOMP)Wtsi>/Sdc2<tm1b(KOMP)Wtsi>
- Duoxa2 (dual oxidase maturation factor 2): Duoxa2<tm1b(KOMP)Wtsi>/Duoxa2<tm1b(KOMP)Wtsi>
- C8b (complement component 8, beta polypeptide): C8b<tm1b(EUCOMM)Hmgu>/C8b<tm1b(EUCOMM)Hmgu>
- Gnao1 (guanine nucleotide binding protein, alpha O): Gnao1<tm1b(EUCOMM)Hmgu>/Gnao1<+>
- Atl2 (atlastin GTPase 2): Atl2<tm2b(EUCOMM)Hmgu>/Atl2<+>
- Chd7 (chromodomain helicase DNA binding protein 7): Chd7<tm2a(EUCOMM)Wtsi>/Chd7<+> PMID:36232804
- Ezh1 (enhancer of zeste 1 polycomb repressive complex 2 subunit): Ezh1<tm1b(EUCOMM)Wtsi>/Ezh1<tm1b(EUCOMM)Wtsi>
- Alad (aminolevulinate, delta-, dehydratase): Alad<em1(IMPC)Tcp>/Alad<+>
- Cotl1 (coactosin like F-actin binding protein 1): Cotl1<tm1b(EUCOMM)Hmgu>/Cotl1<tm1b(EUCOMM)Hmgu>
- Dusp3 (dual specificity phosphatase 3 (vaccinia virus phosphatase VH1-related)): Dusp3<tm1b(KOMP)Wtsi>/Dusp3<tm1b(KOMP)Wtsi>
- Tfr2 (transferrin receptor 2): Tfr2<em1(IMPC)Rbrc>/Tfr2<em1(IMPC)Rbrc>
- Slc24a4 (solute carrier family 24 (sodium/potassium/calcium exchanger), member 4): Slc24a4<tm1b(KOMP)Wtsi>/Slc24a4<+>
- Slc15a3 (solute carrier family 15, member 3): Slc15a3<tm1b(KOMP)Wtsi>/Slc15a3<tm1b(KOMP)Wtsi>
- Aars2 (alanyl-tRNA synthetase 2, mitochondrial): Aars2<tm1(KOMP)Wtsi>/Aars2<+>
- Zbtb24 (zinc finger and BTB domain containing 24): Zbtb24<tm1b(EUCOMM)Hmgu>/Zbtb24<+>
- Cd1d1 (CD1d1 antigen): Cd1d1<em1(IMPC)H>/Cd1d1<em1(IMPC)H>
- Zftraf1 (zinc finger TRAF type containing 1): Zftraf1<em1(IMPC)H>/Zftraf1<em1(IMPC)H>
- Scand1 (SCAN domain-containing 1): Scand1<em1(IMPC)H>/Scand1<em1(IMPC)H>
- Elovl5 (ELOVL fatty acid elongase 5): Elovl5<em1(IMPC)Tcp>/Elovl5<em1(IMPC)Tcp>
- Clock (clock circadian regulator): Clock<em1(IMPC)Ccpcz>/Clock<em1(IMPC)Ccpcz>
- Chic1 (cysteine-rich hydrophobic domain 1): Chic1<em1(IMPC)Tcp>/Chic1<em1(IMPC)Tcp>
- Flnb (filamin, beta): Flnb<tm1b(KOMP)Wtsi>/Flnb<+>
- Plac9 (placenta specific 9): Plac9<tm1b(EUCOMM)Hmgu>/Plac9<tm1b(EUCOMM)Hmgu>
- Pld5 (phospholipase D family member 5): Pld5<tm1b(KOMP)Wtsi>/Pld5<tm1b(KOMP)Wtsi>
- Ppp1r14d (protein phosphatase 1, regulatory inhibitor subunit 14D): Ppp1r14d<tm1b(KOMP)Wtsi>/Ppp1r14d<tm1b(KOMP)Wtsi>
- Bex2 (brain expressed X-linked 2): Bex2<tm1b(EUCOMM)Hmgu>/Bex2<tm1b(EUCOMM)Hmgu>
- Clpp (caseinolytic mitochondrial matrix peptidase proteolytic subunit): Clpp<tm1a(EUCOMM)Wtsi>/Clpp<tm1a(EUCOMM)Wtsi>

Phenotype: decreased red blood cell distribution width
lower than normal coefficient of variance (reference range) of the red blood cell volume for an organism
Identifier: MP:0010068
Synonyms: decreased erythrocyte distribution width; decreased RBC distribution width; decreased RBC size variability; decreased red blood cell size variability; low RDW; low red blood cell distribution width
Parent terms: is a abnormal red blood cell distribution width
